# mitotic spindle disassembly

Organism: Danio rerio
Source: Gene Ontology annotations
Aspect: biological process
Evidence codes: IBA biological aspect of ancestor; ISS sequence or structural similarity

The controlled breakdown of the spindle during a mitotic cell cycle.

Genes annotated directly (3):
- vcp (valosin containing protein): involved in, IBA
- spast (spastin): involved in, ISS
- afg2b (AAA ATPase AFG2B): involved in, IBA

Identifier: GO:0051228
Synonyms: mitotic spindle breakdown; mitotic spindle catabolism; mitotic spindle degradation; spindle breakdown during mitosis; spindle degradation during mitosis; spindle disassembly during mitosis
Parent terms: is a mitotic spindle organization; is a spindle disassembly
